GO term: negative regulation of protein localization to nucleus
Species: Gallus gallus
Database: Gene Ontology annotations
Description: Any process that stops, prevents or reduces the frequency, rate or extent of protein localization to nucleus.
Identifier: GO:1900181
Synonyms: down regulation of protein localisation to nucleus; down regulation of protein localization in cell nucleus; down regulation of protein localization in nucleus; down regulation of protein localization to nucleus; down-regulation of protein localisation to nucleus; down-regulation of protein localization in cell nucleus
Parent terms: is a regulation of protein localization to nucleus; is a negative regulation of protein localization
Regulates: negatively regulates protein localization to nucleus
Child terms with annotated genes: negative regulation of protein import into nucleus (8); negative regulation of protein localization to nucleolus (1)
Aspect: biological process
Evidence codes: IBA biological aspect of ancestor; IEA electronic annotation

Genes annotated directly (1):
- C6orf106 (C6orf106 homolog): involved in, IBA; IEA

Genes annotated directly: involved in, IEA (9):
- CTNNA1 (catenin alpha 1)
- LATS1 (large tumor suppressor kinase 1)
- LATS2 (large tumor suppressor kinase 2)
- MARK3 (microtubule affinity regulating kinase 3)
- MFHAS1 (malignant fibrous histiocytoma amplified sequence 1)
- MTOR (mechanistic target of rapamycin)
- OTUD7B (OTU deubiquitinase 7B)
- SIN3A (SIN3 transcription regulator family member A)
- YWHAZ (tyrosine 3-monooxygenase/tryptophan 5-monooxygenase activation protein zeta)

Further genes annotated to more specific terms (9):
CD36, CHP1, FERMT1, MDFIC, POLR1A, RAB23, UFM1, YWHAB, YWHAE
